Target of rapamycin complex 2 MAPKAP1 (MTORC2)
Therapeutic Target Database, clinical trial target

Gene: MAPKAP1
Synonyms: mSIN1; Target of rapamycin complex 2 subunit MAPKAP1; TORC2 subunit MAPKAP1; Stress-activated map kinase-interacting protein 1; SIN1; SAPK-interacting protein 1; Mitogen-activated protein kinase 2-associated protein 1; MIP1
Function: mTORC2 is activated by growth factors, but, in contrast to mTORC1, seems to be nutrient-insensitive. mTORC2 seems to function upstream of Rho GTPases to regulate the actin cytoskeleton, probably by activating one or more Rho-type guanine nucleotide exchange factors. mTORC2 promotes the serum-induced formation of stress-fibers or F-actin. mTORC2 plays a critical role in AKT1 'Ser-473' phosphorylation, which may facilitate the phosphorylation of the activation loop of AKT1 on 'Thr-308' by PDK1 which is a prerequisite for full activation. mTORC2 regulates the phosphorylation of SGK1 at 'Ser-422'. mTORC2 also modulates the phosphorylation of PRKCA on 'Ser-657'. Within mTORC2, MAPKAP1 is required for complex formation and mTORC2 kinase activity. MAPKAP1 inhibits MAP3K2 by preventing its dimerization and autophosphorylation. Inhibits HRAS and KRAS signaling. Enhances osmotic stress-induced phosphorylation of ATF2 and ATF2-mediated transcription. Involved in ciliogenesis, regulates cilia length through its interaction with CCDC28B independently of mTORC2 complex. Subunit of mTORC2, which regulates cell growth and survival in response to hormonal signals.

Drugs by highest clinical status
Phase 2: AZD2014 (inhibitor)
Phase 1/2: ME-344 (inhibitor)
Phase 1: Palomid-529; VS-5584 (inhibitor)
